Organism: Mus musculus
Source: TFLink, small- and large-scale evidence

Targets (2):
- Ren1 (renin 1 structural)
- Star (steroidogenic acute regulatory protein)

Transcription factor: Crem (cAMP responsive element modulator)
